SCX (scleraxis bHLH transcription factor)
Homo sapiens, ChEA3 tissue library, upper GI

Content: genes co-expressed with the factor in samples of this tissue

Co-expressed genes (300):
PHF21B, RP3-384D21.2, GAL3ST3, CKS1BP7, AC005014.5, RP11-231N9.1, SV2B, SH2D3C, HMGB1P31, SUGT1P2, TRAPPC14, RP11-715J22.1, RPS15AP5, RPL30P2, SGCG, PACSIN1, TLX3, MAGI2, RP11-5P22.1, CHRNA5, CTD-2331H12.8, KIAA0408, RP11-568J23.1, C2orf80, RP11-220D10.1,
FBP1, LRRC9, RLIMP1, DLX2, HDAC9, ARMH1, BRDT, LHX2, EID3, FHOD3, DNAJB1P1, HES6, CTRL, XKR7, RNF34, OGDHL, RPL10L, MORN4, SIRT5, MEN1, CTNNBL1, PABPC1P12, TUBB3, EPHA8, NGLY1,
RP11-364M6.1, PLN, SGK2, ZNF182, BMS1P13, TMEM178B, MLYCD, NEIL2, DIXDC1, ASCL1, TDRKH, CEACAMP10, GPR19, HMX2, CIMIP2C, HENMT1, MYT1L, PAX3, KCTD16, SLIT1, RPSAP54, GRIA2, LRRC63, SLC52A1, RP11-415K20.1,
TRIM27, CLIC6, EXD3, RYBP, PDE6D, CCP110, CDH6, HNRNPKP3, CALM1P1, DASS-23B5.1, SEPTIN3, KIF9, RIMS3, CELF3, HTR1DP1, SLC10A5, RP11-350O14.18, SDSL, ATP6V0A1, RP1-152L7.5, LL0XNC01-131B10.2, AUH, KMT5C, AGTPBP1, C14orf132,
KRT40, CNTROB, SIAH1, TAAR3P, SPDYE19P, AASDHPPT, RP11-677N16.1, STEAP2, ASXL3, MASP1, PRR36, FBLL1, MBNL3, REEP6, RP11-203I2.2, SP4, AKAP6, LRRC70, TLR3, CTD-2312P21.1, SCAMP5, OLA1P2, RP11-108B14.4, SYT9, NPM1P2,
PKIA, RPS7P6, CLEC12A, ZMAT5, CYC1, CRIP2, FUT2, FRY, RFX8, MYH16, AMIGO1, RP11-558O12.1, CUL5, DPYSL2, CABP7, BMERB1, ENTPD1, MINDY2, DBT, ZFR2, RP11-126D17.1, COXFA4L2, LYPD6B, RPS12P5, MYNN,
LPXN, RP11-457M11.6, ATP5F1E, RPS11P1, LECT2, RP11-708L7.9, ACVR2B, RPS23P8, CADM1, RP11-697E2.9, AC005154.8, PRELID3B, ABLIM3, ARL4C, SERBP1P6, NUDT14, LARS2, BBS5, THAP2, CCL15, CBLN1, RP11-401N16.2, TUBB2A, PDCD2L, CDH12,
AL645728.1, OR7E36P, RRP9, NOL3, ZNF716, SBK3, GTF2E1, TMSB4XP2, MPPED2, FSTL5, P2RX3, PHACTR1, BSDC1, RP11-274E7.2, SLC26A2, NAIF1, USP2, RHOQ, ARHGAP21, RP11-841C19.1, RP11-345K20.2, PPM1D, RP1-179P9.3, EIF1AD, TRIM36,
RP11-466H18.1, DDX50P1, CTC-498M16.3, VPS37C, TSPAN7, GJB4, GOLGA6L5P, KAT6B, UBL7, SFXN4, RPL39P5, DHCR7, HOMER1, RBKS, DYNC1I2, SLAMF7, DCAF8L2, MYD88, ADGRA3, ZNF408, HSPH1, RAB5IF, HOXD3, MYEF2, SLX9,
SLC46A3, CCL25, KRT8P41, TNFSF11, GAP43, RSU1, ALG2, BEX1, NICOL1, TUBA1A, PPID, CEP20, VPS72, IL17RE, OSTN, PCYT2, SLC2A3P4, BMS1P11, CH507-42P11.1, ANKRD13B, SLC30A10, TSPAN13, ELAVL4, ZHX2, NAP1L6P,
LEPROTL1, CFAP46, JAK3, SAXO5, SLC51A, SCN3B, RPSAP47, KCTD17, HABP4, AFF1, RP11-543B16.1, MFAP2, TTC21A, ATRNL1, CH17-5A7.1, MTERF1, AC025335.1, TRIM54, SRCIN1, SLC25A1, GMEB1, OR10V3P, TTI1, RPL26L1, CH17-472G23.4,
ZNF565, SHCBP1L, RAB3C, MGC2752, LSS, AC016712.2, GFOD2, SOBP, RIGI, RHBDD3, NHP2, SIGLEC10, PFN2, BUD23, LDAH, CALB1, NPIPA8, PKNOX1, FIMP1, RMI1, GPR27, SH3RF1, COX6C, PTPRT, FIGN
